peripheral nervous system precursor cluster
Drosophila melanogaster, FlyBase phenotype annotations (phenotypic class, or the anatomical structure affected)

A cluster of embryonic precursors that will give rise to sensory organs in the late embryo and larva (Ghysen et al., 1986; Bodmer and Jan, 1987).

Identifier: FBbt:00001139
Parent terms: is a disconnected anatomical group; part of presumptive embryonic/larval peripheral nervous system
Child terms with annotated genes: embryonic dorsal sensory organ precursor cluster (8); embryonic lateral sensory organ precursor cluster (3); embryonic ventral sensory organ precursor cluster group (3)

Genes whose perturbation gives this phenotype (3):
- l(2)23Ab (lethal (2) 23Ab): l(2)23Ab<58.2> PMID:8001779
- rib (ribbon): rib<1> PMID:9286684
- spdo (sanpodo): spdo<H7> PMID:9550717; spdo<H7> (supernumerary) PMID:9550717

Further genes annotated to more specific terms (11):
- robo1 (roundabout 1)
- chn (charlatan)
- gcm (glial cells missing)
- ham (hamlet)
- sog (short gastrulation)
- shn (schnurri)
- sli (slit)
- vvl (ventral veins lacking)
- amos (absent MD neurons and olfactory sensilla)
- brk (brinker)
- TBPH (TAR DNA-binding protein-43 homolog)
